PMC6323238 F1
Homo sapiens, Enrichr library PFOCR Pathways 2023

Study: PMC6323238
Set type: genes read from a pathway figure of a published paper
Resource: https://pfocr.wikipathways.org/

Genes (10):
EGFR, KSR1, KSR2, DUSP7, DUSP6, SHE, DUSP2, FOS, DUSP4, DUSP9
